Gene set: PMC9546619-pnas.2117175119.sd08.xlsx-BNPAGE Plus DUB Skyline Output-Gene Name Primary ZUP1
Species: Homo sapiens
Database: Enrichr library Rummagene transcription factors
Study: PMC9546619
Set type: gene sets mined from supplementary tables of open-access papers
Resource: https://rummagene.com/

Genes (25):
RIPK1, TRAF3, TAX1BP1, UBASH3B, TRADD, SHARPIN, TNFAIP3, IKBKG, TNFRSF1A, WRNIP1, MAP3K7, TRAF6, BIRC2, TAB1, RNF31, CYLD, CHUK, RBCK1, TAB2, TNIP1, TNF, IKBKE, TBK1, TAB3, AZI2
